normal histone H3K9me binding
Schizosaccharomyces pombe, PomBase single-locus phenotype annotations

A molecular function phenotype in which the binding of a protein to histone H3 methylated on the lysine at position 9 is normal (i.e. indistinguishable from wild type).

Identifier: FYPO:0003432
Synonyms: normal K9-methylated histone H3 binding; normal methylated histone H3K9me binding
Parent terms: is a normal protein-protein interaction

Genes whose perturbation gives this phenotype (1):
- chp1 (heterochromatin (HP1) family chromodomain protein Chp1): chp1-WY/DPS (amino_acid_insertion_and_deletion, Not assayed or wild type, Co-immunoprecipitation experiment) PMID:22727667; chp1-N38Y (amino_acid_mutation, Not assayed or wild type, Co-immunoprecipitation experiment) PMID:22727667
